Organism: Homo sapiens
Source: Harmonizome dataset GDSC Cell Line Gene Expression Profiles
Set type: cell line
Association: gene-cell line associations by differential expression of gene across cell lines
Measurement: gene expression by microarray

High expression (174):
SEMA3B APEX2 PPP1R14D EDAR OGFR BCL2L1 LY6G6C USH1C CLDN9 CYTH2 HSD11B2 NGFR CLDN3 TPD52L2 RALY SULT2B1 CYP4F8 RDH5 DIO3 SCN5A CPLX2 MST1R NDFIP1 HYAL2 UPK2
ROCK2 MADD SLC26A6 OSBPL2 CTDSPL CYP4F3 KLK6 MYD88 DRD2 URGCP KRT20 SLC35A2 NTSR1 PLXNB1 PARP12 GSTK1 DDAH2 ARF5 FASLG SLCO4A1 PAQR4 UBP1 PIWIL1 CSTF1 COL9A3
ADAP1 LY6G6D SH3TC2 KIF3B PRRG1 TAF4 H2AC11 EPHB1 DKK4 NOS1AP CST3 CDHR2 KLK10 SNX9 B3GNT3 TRIM15 VIP SLC2A1 RTN2 RNF43 UCKL1 H3C4 ACAA1 GSTP1 CTSA
ANO1 MGAT5 ZMAT5 NR1I2 ABHD11 EBP GORASP1 WFDC8 FBXL6 RAB6B GGH PTGER2 POR SPSB3 CCDC51 PMEPA1 PEX26 TMEM47 PTCH1 WFS1 KLK7 ASPSCR1 HOXB9 ADAM19 FRMPD1
RAMP1 STX5 FBXL15 CALCOCO1 TNFSF15 MYO15B HOXA6 SMAD7 TTC31 PTK6 DCTN5 CLIC5 RASSF7 IRF3 DNMBP TMEM63A KRT23 GTF2IRD1 H2AJ ETV4 CRNKL1 CLIP2 YAP1 ACTR5 CYP4F2
CHST4 NTRK2 SYP CDX2 LIMK2 PRRG2 EPB41L1 HOXB7 NAA80 IL22RA1 UNC13A PCDH1 FMR1 S100A5 SPTLC2 H2BC8 NR1H3 MYH14 PGC VIPR1 FZD10 MSX2 DBNDD2 NUDT4 HOXB6
ADRM1 TESC EPS8L3 NFAT5 SLC7A8 FGL2 MYH1 RGCC LIF BRMS1 DHRS2 CDCP1 HOXA5 CCDC22 PPARD PPFIA3 ABHD2 TMPRSS4 KRT36 WASL PCSK5 ACOT11 KHK ACSL5

Low expression (193):
PIK3R1, ASH2L, USP33, ABCA11P, EHD3, COL4A3, ZNF264, REV3L, PGGT1B, SNX3, DTNB, TAS2R10, HDDC2, NR3C1, ISYNA1, ADH5, PFKFB2, NOL10, SVEP1, ZNF331, WDR41, MAP9, LSM1, CCR2, MEIS1,
GOLGA7, NRG2, LEPROTL1, TRIM46, RWDD1, TM6SF1, SEC63, ISL1, GNAO1, GTF2E2, DCTN6, ASCC3, DR1, POLR3D, NDUFS4, MRPS28, AFF2, NEU3, CAMK2B, PARVB, SHOX2, ZCCHC10, RAD51B, WNT2B, ZNF8,
ERBB4, ATXN10, GSTA1, DPYSL4, CHST2, MEFV, FIG4, AQP4, CCDC25, SERPINB4, ABHD8, JCAD, GPR15, INSRR, MXRA8, ZIM2, MLN, ZEB2, SLC7A2, CDC40, RAB29, CRYZL1, PPP3CC, CEPT1, OTULINL,
MAK16, PIP, HINT1, FOXP1, TGFB2, ADGRF5, BNIP3, ADGRL3, NYX, ADAM2, DDHD2, ADGRE3, CCL16, KIF25, SCNM1, TTTY15, DNAJB4, TAF13, ALOX12, SLC6A16, IGLL1, ZNF345, MYOM2, CRHR1, SESN1,
TSPYL4, SSBP2, BIN3, AKAP7, TTLL1, RFX2, RHD, SYT11, GPR65, AKAP6, COX7C, GLMN, PJA2, DPT, VPS45, PIK3CG, SNX2, ARSL, DUSP12, SH3BGR, ACR, MYLK, EXOSC8, BPESC1, TNMD,
SUPT20H, NBEA, CARTPT, KLHL1, PDE6B, ZNF14, IVNS1ABP, DTNA, HDAC2, DSE, RHOBTB1, GNRH2, ANKRD6, CETN3, AHCYL1, SLC8A1, FAM50B, BDH2, PAPOLB, GYG2, ZZZ3, GIPR, ACOT13, RGS2, IGSF1,
CFI, KRR1, PDLIM3, NPY5R, FADS1, MED25, NVL, ST3GAL5, MYOC, KDM4D, RAP1GDS1, FCN1, SIX3, HDGFL3, ATP5PB, DAPP1, SARDH, INTS9, OSTM1, H2AC15, TRGV5, FUBP1, FGD1, TUT4, TCEA1,
HCFC2, LARP7, ZNF667, PLA2G3, METAP1, BCAS2, EPHA5, CWC25, CYBRD1, EVL, SHPRH, SARAF, COL1A1, AKAP10, EXOSC9, COL10A1, TNFAIP8, XPO7

Gene list: SW1417
